# negative regulation of dendritic spine morphogenesis

Organism: Rattus norvegicus
Source: Gene Ontology annotations
Aspect: biological process
Evidence codes: IDA direct assay; IMP mutant phenotype; ISO sequence orthology; ISS sequence or structural similarity

Any process that decreases the rate, frequency, or extent of dendritic spine morphogenesis, the process in which the anatomical structures of a dendritic spine are generated and organized. A dendritic spine is a protrusion from a dendrite and a specialized subcellular compartment involved in synaptic transmission.

Genes annotated directly (10):
- Dnm3 (dynamin 3): involved in, IDA PMID:17880892
- Dtnbp1 (dystrobrevin binding protein 1): involved in, IDA PMID:20531346; IMP PMID:20531346
- Efna1 (ephrin A1): involved in, ISS; ISO
- Grm5 (glutamate metabotropic receptor 5): involved in, IMP PMID:25921744
- Ngef (neuronal guanine nucleotide exchange factor): involved in, ISS; ISO
- Nlgn1 (neuroligin 1): involved in, ISS (occurs in hippocampal pyramidal neuron); ISO
- Nlgn3 (neuroligin 3): involved in, ISO
- Pten (phosphatase and tensin homolog): involved in, ISO
- Twf1 (twinfilin actin-binding protein 1): involved in, IMP PMID:33963280
- Ube3a (ubiquitin protein ligase E3A): involved in, IMP PMID:25867122

Identifier: GO:0061002
Parent terms: is a negative regulation of neuron projection development; is a negative regulation of dendritic spine development; is a regulation of dendritic spine morphogenesis
Regulates: negatively regulates dendritic spine morphogenesis
